Organism: Homo sapiens
Source: miEAA, miRTarBase mature

microRNAs (5):
hsa-miR-2355-5p hsa-miR-26b-5p hsa-miR-3938 hsa-miR-6731-3p hsa-miR-676-3p

microRNA set: CCDC144A
